Gene list: PMC10330983-ab-22-0432-Supplementary-Table-8.pdf-64-TCF12 TCF12
Species: Homo sapiens
Database: Enrichr library Rummagene transcription factors
Study: PMC10330983
Set type: gene sets mined from supplementary tables of open-access papers
Resource: https://rummagene.com/

Genes (25):
TG TMEM178A TESC TEX22 TMPRSS13 TCF7L1 TIAM1 TMEM117 TMEFF1 TCF25 TEX11 THSD4 TMOD1 TET1 THADA MSANTD3-TMEFF1 TENM1 TLK2 TDRD7 TMEM248 TCF12 TMEM71 TMEM182 LYSET TFEC
